Gene set: adenylyl
Species: Homo sapiens
Database: Harmonizome dataset GeneRIF Biological Term Annotations
Set type: biological term
Association: gene-biological term associations from literature-supported statements describing functions of genes
Measurement: association by literature curation

Genes (65):
PTH, CHRM4, STIM1, VIPR1, RLN2, NFKB1, EPB41L2, HCRTR1, GPR174, CREB1, TNF, ADRB1, ADCYAP1, SSTR4, GLP1R, AKAP5, RAF1, PTGER2, RGS2, GNGT1, ADCY4, ADCY6, CCL22, CSNK2A2, ADORA2A,
DRD2, TRPA1, ATP1A1, NMNAT1, GPR65, SNCA, ADRB2, GNAI1, CSNK2A1, CCL5, TGM2, ADCYAP1R1, ADCY5, IL1B, ADCY8, HSP90AA1, PTGFR, MIR181B1, ADCY10, ARRB2, MYCBP2, ADCY7, VIP, CCL17, HTR7,
ADCY9, ADRA2C, CXCL12, PRKAR1A, OPRD1, GCG, TRPV1, GNAS, ADRB3, ORAI1, ADCY1, ADCY3, MAPK14, GNB1, INS
